# KIAA0100

Organism: Homo sapiens
Source: miEAA, miRTarBase mature

microRNAs (25):
hsa-miR-504-3p, hsa-miR-5685, hsa-miR-18a-5p, hsa-miR-6847-5p, hsa-miR-195-5p, hsa-miR-18a-3p, hsa-miR-6744-5p, hsa-miR-24-3p, hsa-miR-181a-5p, hsa-miR-421, hsa-miR-4257, hsa-miR-320a-3p, hsa-miR-10a-5p, hsa-miR-92a-3p, hsa-miR-3679-5p, hsa-miR-20a-5p, hsa-miR-122-5p, hsa-miR-615-3p, hsa-miR-1185-5p, hsa-miR-4645-3p, hsa-miR-10b-5p, hsa-miR-3605-5p, hsa-miR-383-5p, hsa-let-7e-5p, hsa-miR-4690-3p
